Organism: Homo sapiens
Source: ChEA3 tissue library, innate immunity
Content: genes co-expressed with the factor in samples of this tissue

Co-expressed genes (300):
BAZ1B, TOPBP1, LARP1, SMARCC1, GTF2I, HNRNPUL1, XPO1, KPNB1, MDC1, CHD4, ANKRD17, SSRP1, CHAMP1, SUPT16H, SMC2, DCAF7, TRRAP, ILF3, DDX42, WDR82, SRSF1, UBE4B, U2SURP, ADNP, HNRNPU,
ARID1A, INCENP, CSNK2A1, HNRNPA1, EIF4G2, MBTPS1, ZNF740, SIN3A, SUDS3, PRKDC, XPOT, DROSHA, VIRMA, PDS5A, LIG3, MGAT3, TASOR, AKAP1, RBM26, MBTD1, HP1BP3, POLR2B, CAPRIN1, CAND1, RP4-657E11.10,
NSD2, RPL7L1, SMC1A, HNRNPD, SMC4, PTMA, SNRNP200, MTREX, PABPC1, USP1, TAF4, MLEC, CASP8AP2, CNOT6, NARS1, IREB2, RPRD2, ZNF609, MCM8, IPO9, UPF2, RAD21, EIF2AK1, TCF20, GMPS,
EPRS1, NSD1, TMPO, BIVM-ERCC5, UBA2, CHD8, ANP32A, FBXW2, TERF2, TNRC6A, SMARCAD1, CKAP5, ZHX1, USP13, PAICS, CCAR1, HAUS6, TCERG1, GSE1, SRPK1, GPATCH11, EIF4B, ZNF217, ZMYM3, USP7,
BCLAF1, MCM4, ODC1, RANBP9, AP1G1, TPR, NDC1, PUM2, RBMX, HNRNPR, CIT, BPNT2, THNSL1, HIPK1, ELAVL1, TMED8, QSER1, TICRR, ATP2A2, POM121C, NPEPPS, DDX46, ODF2, DCAF1, SF3B3,
KDM3B, ATL2, C9orf40, DNM1L, ZNF512B, SNRNP48, POGZ, KIAA1143, UTP20, GATAD2B, HMGXB4, CENPF, ZNF146, SMARCA4, BMS1, TAF1, NCAPG2, DHX9, ZNRF2P2, PARP1, TNPO2, NNT, CBX2, TUBB, SRP72,
MFAP3L, UBAP2L, GPHN, WNK1, NR2C2, MED1, EEF2, MED14, PKP4, HMGB1, NUP205, EP400, TIMELESS, MLLT10, ACACA, FOXK2, NONO, HEATR1, SETD2, HNRNPA3, MTDH, PTGES3, ACLY, SPEN, U2AF2,
GLRB, RFC1, CCT2, AKAP11, ANO4, UBTF, USP34, PRRC2C, GAS2, POM121, PRRC2A, PCBP2, ARHGAP19, HSP90AB1, TARS1, DNAJC21, LRP8, GPATCH8, PAPOLA, CSE1L, FAM20B, NCAPD2, EEF1A1, PRP4K, ZMYM4,
KMT2C, LUC7L2, IPO5, ZMYND8, SPDL1, MDN1, PRPF8, EEF1G, XRCC5, CCP110, TUBA1B, KMT5A, NKAIN2, DLG1, XPO7, AARS1, GPSM2, CHAF1A, DDX17, SMARCA2, NUP153, AHCTF1, KIF15, ARFGEF1, SET,
HECTD4, KHSRP, PARG, TIAL1, R3HDM1, ELOVL6, IPO8, CBX3, SRSF9, ATAD2, DLGAP5, CFAP97, TRIM44, STAU2, RP11-381E24.1, TIGD4, PPAT, PDS5B, CDH24, TOP2A, TRUB1, COPG2, DENR, CSPP1, ZSCAN29,
HSPD1, CLTC, ANP32E, PTP4A2, DHFR, PRC1, WDHD1, RPRD1A, NUP133, ZC3H11A, TOP2B, NUCKS1, DCAF17, G3BP2, ZNF664, GPAM, MKI67, STRBP, POLR3B, ALKBH8, TFCP2, FBXW8, RFX7, BRCA1, ANP32B,
SHISA7, TOMM20, DDX18, SLTM, PANK1, NKD2, SF3B2, SUZ12, ATXN7L3B, MYO6, CNOT1, SERBP1, CPSF6, UTP14C, SDK2, KIF20B, ASPM, SENP1, RAPGEF5, KIF11, KIF14, CDC25A, STMN1, TFDP1, SYNCRIP

Transcription factor: CTCF (CCCTC-binding factor)
